# molibresib

Organism: Homo sapiens
Source: Probes & Drugs

Targets (421):
- ACIN1: biochemical pActivity 7.67
- ACTB (actin beta): biochemical pActivity 5.19
- ACTL6A: biochemical pActivity 6.89
- ACTN4: biochemical pActivity 6.28
- ACTR5: biochemical pActivity 7.06
- ACTR8: biochemical pActivity 7.17
- AFF1: biochemical pActivity 7.8
- AFF2: biochemical pActivity 7.22
- AFF4: biochemical pActivity 7.05
- AHCY: biochemical pActivity 5.0
- AIP: biochemical pActivity 5.0
- ALDOA: biochemical pActivity 5.17
- ANKRD52: biochemical pActivity 5.7
- ANP32B: biochemical pActivity 6.09
- ANXA1: biochemical pActivity 5.0
- AP1M1 (adaptor related protein complex 1 subunit mu 1): biochemical pActivity 6.68
- AP3B1: biochemical pActivity 7.2
- ARGLU1: biochemical pActivity 7.05
- ARHGEF2: biochemical pActivity 6.89
- ARPC1B: biochemical pActivity 5.0
- ASH2L: biochemical pActivity 7.19
- ATAD5: biochemical pActivity 7.51
- BAG2: biochemical pActivity 7.08
- BCLAF1: biochemical pActivity 7.51
- BICRA: biochemical pActivity 7.32
- BOD1L1 (biorientation of chromosomes in cell division 1 like 1): biochemical pActivity 7.18
- BOLA2 (bolA family member 2): biochemical pActivity 5.0
- BRD2: inhibitor; biochemical pActivity 7.49; cellular pActivity 7.12
- BRD3 (bromodomain containing 3): inhibitor; biochemical pActivity 7.37; cellular pActivity 7.33
- BRD4: inhibitor, modulator; biochemical pActivity 6.8; cellular pActivity 7.02
- BRD9: biochemical pActivity 7.46
- BRDT: biochemical pActivity 7.08
- CALD1: biochemical pActivity 5.48
- CARM1 (coactivator associated arginine methyltransferase 1): biochemical pActivity 5.0
- CARS1: biochemical pActivity 5.0
- CAT: biochemical pActivity 5.0
- CBFB: biochemical pActivity 5.39
- CBX3: biochemical pActivity 5.22
- CCAR2: biochemical pActivity 6.42
- CCNL2: biochemical pActivity 7.55
- CCNT1: biochemical pActivity 7.3
- CCT2: biochemical pActivity 5.6
- CD59: biochemical pActivity 6.51
- CDC45: biochemical pActivity 6.52
- CDC7: biochemical pActivity 7.06
- CDC73: biochemical pActivity 7.14
- CDCA2: biochemical pActivity 6.7
- CDK10 (cyclin dependent kinase 10): biochemical pActivity 6.96
- CDK11B: biochemical pActivity 7.58
- CDK9: biochemical pActivity 7.29
- CFAP20: biochemical pActivity 7.24
- CHAF1B: biochemical pActivity 5.0
- CHAMP1: biochemical pActivity 5.14
- CHD4: biochemical pActivity 7.1
- CHD8: biochemical pActivity 7.61
- CHD9: biochemical pActivity 7.66
- CHERP: biochemical pActivity 7.04
- CHRNA1: cellular pActivity 4.8
- COASY: biochemical pActivity 5.0
- COIL: biochemical pActivity 7.02
- COPB1: biochemical pActivity 6.52
- COPG1: biochemical pActivity 6.01
- COPS4: biochemical pActivity 6.47
- CPSF1: biochemical pActivity 5.81
- CPSF7: biochemical pActivity 5.01
- CREBBP (CREB binding lysine acetyltransferase): biochemical pActivity 4.08
- CSE1L (chromosome segregation 1 like): biochemical pActivity 5.0
- CSNK2A1: biochemical pActivity 6.96
- CSNK2A2: biochemical pActivity 7.21
- CSNK2B: biochemical pActivity 7.17
- CTBP2: biochemical pActivity 5.93
- CTR9: biochemical pActivity 7.66
- CTSD: biochemical pActivity 5.0
- CWC22: biochemical pActivity 7.76
- CWC27: biochemical pActivity 7.1
- CYP2D6: biochemical pActivity 6.89
- DACH1: biochemical pActivity 7.19
- DAXX: biochemical pActivity 5.8
- DDX1: biochemical pActivity 6.9
- DDX17: biochemical pActivity 5.16
- DDX41: biochemical pActivity 7.1
- DDX5: biochemical pActivity 6.15
- DEK: biochemical pActivity 5.43
- DHX15: biochemical pActivity 6.88
- DHX35: biochemical pActivity 6.86
- DKC1: biochemical pActivity 8.11
- DNAJC10: biochemical pActivity 5.0
- DNAJC7: biochemical pActivity 5.0
- DNMT1: biochemical pActivity 5.54
- DOCK2: biochemical pActivity 5.74
- DSC1: biochemical pActivity 5.37
- DSG1: biochemical pActivity 5.33
- DYNC1H1: biochemical pActivity 5.0
- DYNLL1: biochemical pActivity 6.29
- EEF1D: biochemical pActivity 5.25
- EEF1G: biochemical pActivity 5.37
- EFHD2: biochemical pActivity 5.34
- EFTUD2: biochemical pActivity 7.07
- EIF2B5: biochemical pActivity 6.51
- EIF3A: biochemical pActivity 6.52
- EIF3C: biochemical pActivity 7.05
- EIF3E: biochemical pActivity 6.01
- EIF3L: biochemical pActivity 7.02
- EIF4A2: biochemical pActivity 5.33
- ELL: biochemical pActivity 7.18
- ELMO1: biochemical pActivity 5.0
- ENO1: biochemical pActivity 5.46
- ENY2: biochemical pActivity 7.09
- EP300 (EP300 lysine acetyltransferase): biochemical pActivity 4.15
- ERH: biochemical pActivity 6.74
- ERO1A: biochemical pActivity 5.0
- EWSR1: biochemical pActivity 5.24
- EXOSC9: biochemical pActivity 5.47
- FARSB: biochemical pActivity 5.0
- FIP1L1: biochemical pActivity 6.72
- FLNA: biochemical pActivity 6.68
- FLOT1: biochemical pActivity 6.35
- FN3KRP: biochemical pActivity 5.27
- FRG1 (FSHD region gene 1): biochemical pActivity 5.17
- GAPDH: biochemical pActivity 5.27
- GATAD2B: biochemical pActivity 5.26
- GMDS: biochemical pActivity 5.0
- GNAI2: biochemical pActivity 5.9
- GNAI3: biochemical pActivity 6.43
- GPATCH8: biochemical pActivity 7.96
- GPX1: biochemical pActivity 5.0
- GSR: biochemical pActivity 5.0
- GTF2F1: biochemical pActivity 7.25
- GTF2F2: biochemical pActivity 6.92
- GTF2I: biochemical pActivity 5.12
- GTF3C1: biochemical pActivity 7.16
- GTF3C4: biochemical pActivity 5.05
- H1-2: biochemical pActivity 5.0
- HBB: biochemical pActivity 7.8
- HCFC1: biochemical pActivity 7.03
- HDAC1: biochemical pActivity 6.42
- HDAC2: biochemical pActivity 6.2
- HDGFL3: biochemical pActivity 7.91
- HEATR1: biochemical pActivity 5.51
- HIRA: biochemical pActivity 5.76
- HIRIP3: biochemical pActivity 7.08
- HNRNPUL1: biochemical pActivity 6.75
- HSD17B10: biochemical pActivity 5.68
- HSD17B11: biochemical pActivity 6.21
- HSD17B12: biochemical pActivity 5.16
- HSP90AA1: biochemical pActivity 7.88
- HSP90AB1: biochemical pActivity 7.56
- HSP90B1: biochemical pActivity 6.46
- HSPA1A: biochemical pActivity 6.98
- HSPA5: biochemical pActivity 7.07
- HSPA8: biochemical pActivity 7.07
- HSPA9: biochemical pActivity 6.88
- HSPBP1: biochemical pActivity 6.36
- IK: biochemical pActivity 6.11
- INO80: biochemical pActivity 7.76
- INO80C: biochemical pActivity 7.0
- INPP5D: biochemical pActivity 5.48
- INTS6: biochemical pActivity 5.82
- INTS9: biochemical pActivity 5.0
- IPO4: biochemical pActivity 5.21
- IQGAP1: biochemical pActivity 7.05
- IWS1: biochemical pActivity 6.9
- JMJD6: biochemical pActivity 7.18
- KCNH2: biochemical pActivity 4.2
- KDM1B: biochemical pActivity 6.92
- KHDRBS1: biochemical pActivity 5.43
- KIF18B: biochemical pActivity 5.17
- KPNA1: biochemical pActivity 7.37
- KPNA2: biochemical pActivity 6.99
- KPNA3: biochemical pActivity 6.97
- KPNA6: biochemical pActivity 6.89
- KPNB1: biochemical pActivity 5.26
- LAS1L: biochemical pActivity 6.57
- LDHB: biochemical pActivity 5.56
- LENG8: biochemical pActivity 7.07
- LEO1: biochemical pActivity 7.16
- LGALS1: biochemical pActivity 5.0
- LIG3: biochemical pActivity 6.16
- LIMA1: biochemical pActivity 6.55
- LMNA: biochemical pActivity 6.1
- LMNB1: biochemical pActivity 6.36
- LRRC59 (leucine rich repeat containing 59): biochemical pActivity 5.0
- LSM14A: biochemical pActivity 6.38
- LUC7L2: biochemical pActivity 5.59
- LYPLA2: biochemical pActivity 5.0
- MAOB: biochemical pActivity 4.6
- MAP4: biochemical pActivity 5.0
- MAP7D3: biochemical pActivity 6.55
- MATR3: biochemical pActivity 6.8
- MCRS1: biochemical pActivity 7.0
- MCTS1: biochemical pActivity 5.0
- MDC1: biochemical pActivity 5.89
- MDN1: biochemical pActivity 5.35
- MED1: biochemical pActivity 6.64
- MED12: biochemical pActivity 6.89
- MED16: biochemical pActivity 6.2
- MKI67: biochemical pActivity 5.61
- MLLT1: biochemical pActivity 6.97
- MPO: biochemical pActivity 5.92
- MSH6: biochemical pActivity 7.32
- MSL1: biochemical pActivity 5.79
- MSRB3: biochemical pActivity 5.0
- MTMR1: biochemical pActivity 6.2
- MTREX: biochemical pActivity 6.94
- MYH9: biochemical pActivity 5.69
- MYL12A: biochemical pActivity 5.35
- MYO1G: biochemical pActivity 6.8
- NAF1: biochemical pActivity 7.9
- NCAPD3: biochemical pActivity 6.17
- NCBP1: biochemical pActivity 6.86
- NCDN: biochemical pActivity 5.04
- NFRKB: biochemical pActivity 7.09
- NHP2: biochemical pActivity 7.03
- NOLC1 (nucleolar and coiled-body phosphoprotein 1): biochemical pActivity 7.15
- NPM1: biochemical pActivity 8.0
- NQO2: biochemical pActivity 5.0
- NSD2: biochemical pActivity 7.1
- NSD3: biochemical pActivity 7.26
- NSUN2 (NOP2/Sun RNA methyltransferase 2): biochemical pActivity 5.0
- NUMA1: biochemical pActivity 7.14
- NUP155: biochemical pActivity 5.45
- NUP205: biochemical pActivity 5.11
- NUP93: biochemical pActivity 6.43
- OGT: biochemical pActivity 6.48
- PABPC4: biochemical pActivity 5.03
- PAF1: biochemical pActivity 7.11
- PARK7: biochemical pActivity 5.0
- PAXBP1: biochemical pActivity 7.33
- PBDC1: biochemical pActivity 5.0
- PBRM1: biochemical pActivity 6.95
- PCID2 (PCI domain containing 2): biochemical pActivity 6.82
- PCMT1: biochemical pActivity 5.0
- PCNA (proliferating cell nuclear antigen): biochemical pActivity 7.72
- PDCD2L: biochemical pActivity 5.0
- PDE12: biochemical pActivity 5.0
- PDS5A: biochemical pActivity 5.0
- PFDN2: biochemical pActivity 5.0
- PHB2: biochemical pActivity 5.0
- PITHD1: biochemical pActivity 5.0
- PLPBP: biochemical pActivity 5.0
- PM20D2: biochemical pActivity 5.0
- PML: biochemical pActivity 5.96
- PNISR: biochemical pActivity 8.1
- PNN: biochemical pActivity 7.91
- POLR1A: biochemical pActivity 5.36
- POLR1C: biochemical pActivity 5.44
- POLR1E: biochemical pActivity 5.42
- POLR2A: biochemical pActivity 6.81
- POLR2B: biochemical pActivity 6.9
- PPIG: biochemical pActivity 7.98
- PPIL4: biochemical pActivity 5.12
- PPM1G: biochemical pActivity 7.3
- PPP1CA: biochemical pActivity 5.08
- PPP1R10 (protein phosphatase 1 regulatory subunit 10): biochemical pActivity 6.04
- PPP1R12A: biochemical pActivity 5.72
- PPP6C: biochemical pActivity 6.46
- PPP6R3: biochemical pActivity 6.01
- PRDX1: biochemical pActivity 5.0
- PRDX4: biochemical pActivity 5.0
- PRMT1: biochemical pActivity 5.37
- PRPF3: biochemical pActivity 6.48
- PRPF31: biochemical pActivity 6.92
- PRPF4: biochemical pActivity 6.66
- PRPF40A: biochemical pActivity 7.66
- PRPF6: biochemical pActivity 7.06
- PRPF8: biochemical pActivity 7.17
- PRR12 (proline rich 12): biochemical pActivity 6.92
- PSMA4: biochemical pActivity 5.44
- PSMA6: biochemical pActivity 5.88
- PSMD11: biochemical pActivity 7.22
- PSME3 (proteasome activator subunit 3): biochemical pActivity 7.08
- PWWP2B: biochemical pActivity 7.5
- RAD18: biochemical pActivity 6.48
- RAD50: biochemical pActivity 6.36
- RARA: biochemical pActivity 5.96
- RARS1: biochemical pActivity 6.21
- RBBP5: biochemical pActivity 7.15
- RBBP7 (RB binding protein 7, chromatin remodeling factor): biochemical pActivity 6.11
- RBM17: biochemical pActivity 6.58
- RBM22: biochemical pActivity 6.72
- RBM25: biochemical pActivity 7.78
- RBM39: biochemical pActivity 8.0
- RCC2: biochemical pActivity 5.61
- RFC1: biochemical pActivity 7.28
- RFC2: biochemical pActivity 7.26
- RFC3: biochemical pActivity 7.24
- RFC4: biochemical pActivity 7.22
- RFC5 (replication factor C subunit 5): biochemical pActivity 7.24
- RHOXF2: biochemical pActivity 6.6
- RIF1 (replication timing regulatory factor 1): biochemical pActivity 5.23
- RIOX2: biochemical pActivity 5.69
- RNGTT: biochemical pActivity 6.52
- RNMT: biochemical pActivity 5.0
- RPIA (ribose 5-phosphate isomerase A): biochemical pActivity 5.0
- RPP30: biochemical pActivity 5.65
- RPRD2: biochemical pActivity 5.29
- RPS10 (ribosomal protein S10): biochemical pActivity 6.07
- RPS15A: biochemical pActivity 5.86
- RPS16: biochemical pActivity 5.36
- RPS19: biochemical pActivity 6.54
- RPS27A: biochemical pActivity 6.12
- RPS29: biochemical pActivity 7.22
- RPS3A: biochemical pActivity 5.46
- RPS4X: biochemical pActivity 5.0
- RPS5: biochemical pActivity 5.26
- RPS6KA3: biochemical pActivity 5.3
- RPSA (ribosomal protein SA): biochemical pActivity 6.28
- RTF1: biochemical pActivity 7.6
- RTF2: biochemical pActivity 5.0
- RUNX1: biochemical pActivity 6.54
- RUVBL1: biochemical pActivity 7.15
- S100A8: biochemical pActivity 5.0
- SAP18: biochemical pActivity 7.08
- SAP30BP: biochemical pActivity 6.9
- SEC11A: biochemical pActivity 5.0
- SERPINB10: biochemical pActivity 6.68
- SERPINB8: biochemical pActivity 5.0
- SET: biochemical pActivity 7.52
- SETD1A: biochemical pActivity 7.29
- SETD1B: biochemical pActivity 7.28
- SETD2: biochemical pActivity 7.3
- SF3B1: biochemical pActivity 5.12
- SF3B2: biochemical pActivity 7.1
- SF3B3: biochemical pActivity 5.11
- SHPRH: biochemical pActivity 5.54
- SIN3A (SIN3 transcription regulator family member A): biochemical pActivity 7.06
- SKIC8: biochemical pActivity 7.16
- SLC16A3: biochemical pActivity 5.95
- SLC25A5: biochemical pActivity 6.39
- SLC25A6: biochemical pActivity 6.54
- SLC6A3: biochemical pActivity 4.1
- SLC6A4: biochemical pActivity 4.2
- SLCO1B1: biochemical pActivity 4.9
- SMARCA2: biochemical pActivity 7.7
- SMARCA4: biochemical pActivity 7.6
- SMARCC1: biochemical pActivity 7.14
- SMARCD1: biochemical pActivity 7.15
- SMARCD2: biochemical pActivity 6.26
- SMC1A: biochemical pActivity 5.78
- SMC3: biochemical pActivity 5.88
- SMC4: biochemical pActivity 6.02
- SMCHD1: biochemical pActivity 5.92
- SNAPC4: biochemical pActivity 6.82
- SNRNP200: biochemical pActivity 7.12
- SNRPA1: biochemical pActivity 6.05
- SNRPB2: biochemical pActivity 5.23
- SNRPD2: biochemical pActivity 7.13
- SNU13: biochemical pActivity 5.55
- SNW1: biochemical pActivity 5.98
- SON: biochemical pActivity 7.57
- SPECC1L: biochemical pActivity 6.58
- SPEN: biochemical pActivity 7.16
- SPTAN1: biochemical pActivity 5.98
- SPTBN1: biochemical pActivity 5.38
- SRM (spermidine synthase): biochemical pActivity 5.41
- SRP72: biochemical pActivity 5.6
- SRRM2: biochemical pActivity 7.67
- SRSF1: biochemical pActivity 5.49
- SRSF2: biochemical pActivity 6.82
- SRSF3: biochemical pActivity 5.36
- SRSF6: biochemical pActivity 6.8
- SRSF7: biochemical pActivity 6.7
- SSB: biochemical pActivity 8.0
- SSR1 (signal sequence receptor subunit 1): biochemical pActivity 6.31
- SSRP1: biochemical pActivity 7.04
- STK4: biochemical pActivity 5.56
- SUB1: biochemical pActivity 6.74
- SUDS3: biochemical pActivity 6.96
- SUPT16H (SPT16 homolog, facilitates chromatin remodeling subunit): biochemical pActivity 6.92
- SYMPK: biochemical pActivity 5.48
- TAB1: biochemical pActivity 5.0
- TAF1B: biochemical pActivity 6.75
- TAF5: biochemical pActivity 6.17
- TAF9: biochemical pActivity 6.31
- TCERG1: biochemical pActivity 6.46
- TCOF1: biochemical pActivity 7.88
- TCP1: biochemical pActivity 5.72
- TECR: biochemical pActivity 6.43
- TFIP11: biochemical pActivity 7.14
- TGM3: biochemical pActivity 5.0
- THRAP3: biochemical pActivity 7.35
- TKT: biochemical pActivity 5.28
- TMEM109: biochemical pActivity 5.0
- TMEM33: biochemical pActivity 6.44
- TOE1: biochemical pActivity 5.08
- TPP2: biochemical pActivity 5.52
- TRA2B: biochemical pActivity 6.64
- TRIM25 (tripartite motif containing 25): biochemical pActivity 5.0
- TRIM33 (tripartite motif containing 33): biochemical pActivity 6.8
- TSSK3: biochemical pActivity 5.0
- TUBA1A: biochemical pActivity 6.52
- TUBA4A: biochemical pActivity 6.78
- TUBB: biochemical pActivity 6.74
- TUBB4B: biochemical pActivity 6.48
- TUBGCP2: biochemical pActivity 6.82
- TUBGCP3: biochemical pActivity 6.33
- U2AF1: biochemical pActivity 6.82
- U2AF2: biochemical pActivity 6.72
- U2SURP: biochemical pActivity 7.42
- UBAP2L: biochemical pActivity 5.49
- UBE2L6: biochemical pActivity 5.0
- UBTF: biochemical pActivity 7.11
- UCHL5: biochemical pActivity 6.97
- USP1: biochemical pActivity 7.28
- USP7: biochemical pActivity 5.52
- UTP20: biochemical pActivity 6.77
- VPS35: biochemical pActivity 5.24
- WAPL: biochemical pActivity 6.25
- WDR26: biochemical pActivity 6.85
- WDR3: biochemical pActivity 7.0
- WDR33 (WD repeat domain 33): biochemical pActivity 5.96
- WDR48: biochemical pActivity 7.3
- WDR5: biochemical pActivity 7.06
- WDR82: biochemical pActivity 6.62
- XRCC5: biochemical pActivity 5.89
- YWHAG: biochemical pActivity 6.28
- ZC3H18: biochemical pActivity 7.49
- ZFX: biochemical pActivity 7.4
- ZMYND8: biochemical pActivity 6.94
- ZNF207: biochemical pActivity 5.83
- ZRANB2 (zinc finger RANBP2-type containing 2): biochemical pActivity 7.15
